microRNA set: negative regulation of catecholamine secretion (GO:0033604)
Species: Mus musculus
Database: miEAA, GO Annotations indirect mature

microRNAs (4):
- mmu-miR-223-3p
- mmu-miR-34b-5p
- mmu-miR-758-3p
- mmu-miR-7b-5p
